Organism: Candida albicans SC5314
Source: Gene Ontology annotations
Aspect: biological process
Evidence codes: IBA biological aspect of ancestor; IGI genetic interaction; IMP mutant phenotype; ISA sequence alignment

Genes annotated directly (1):
- HGT10 (glucose-inactivated glycerol proton symporter): acts upstream of or within, IGI with SGD:S000002944 PMID:19383674; IMP PMID:19383674; ISA PMID:19383674 | involved in, IBA

GO term: glycerol transmembrane transport
The directed movement of glycerol across a membrane. Glycerol is 1,2,3-propanetriol, a sweet, hygroscopic, viscous liquid, widely distributed in nature as a constituent of many lipids.
Identifier: GO:0015793
Parent terms: is a polyol transmembrane transport; is a carbohydrate transmembrane transport
